ZSCAN18 (zinc finger and SCAN domain containing 18)
Homo sapiens, ChEA3 tissue library, upper GI

Content: genes co-expressed with the factor in samples of this tissue

Co-expressed genes (300):
RP11-404O13.4, CFAP144P1, RPS20P24, AC012671.2, PPIAL4A, RP11-241F15.10, POTEB3, RP11-420H19.3, RP3-347M6.1, FAM153A, PLCH1, RP11-306I1.1, BTG3P1, FCRL1, RPS4XP23, C19orf25, SPMIP4, CRYBB3, RPS10P20, TNFRSF25, CERT1, FAM238B, PRSS54, RPL18AP3, FAM120B,
AC010677.5, CACNA2D3, KIAA0319L, CCDC200, ARHGAP30, C16orf86, RP3-455J7.3, LRRC37A7P, PCDHGB9P, MOG, WNT5B, MNX1, AP000275.65, WSB1, TECPR2, ATP6AP1, HAUS7, BCORL1, FOXH1, EID2, AC018463.5, WAC, TNNT3, FAM185BP, POTEH,
FBXO42, ELF2, NUDT16, FGFR3, TMEM161A, ANAPC4, CHKB, POLE4, RYK, RTCA, PRAMEF14, IVD, TMEM89, PFN1P8, POLR3G, HERPUD2, MYO19, TCF24, MTDH, UNC5C, CMAS, GLUD1P2, AC018892.9, TMED8, NUP58,
DHRS2, ZXDC, SLC35E2B, ZCRB1, RPS23P10, TRPV4, FAM106A, ILDR1, ZPLD1, AL136097.1, JRKL, BMP8A, GEMIN7, FAM220A, AC011380.8, ZDHHC1, ACTR6, APRT, TSC22D2, HINFP, DSCR8, SLC25A16, LRRC37A9P, C11orf98, NAGK,
ZCCHC2, NCOA6, DGCR6, SLC35H1, IKZF4, RP11-371A22.1, ZNF841, ZNF320, DSTYK, BDH1, RP11-401E5.2, ADM2, PTPRK, SNX9, HDAC10, TBR1, GAPT, PGAP3, TMCC1, ECPAS, ZFAND2B, CYP11A1, DALRD3, NAA80, HACL2,
TOP6BL, C10orf143, PRPF38B, SYK, UPK3BL1, KHDC1L, RNF121, SHCBP1L, RINT1, CAPN12, MKKS, RP11-687F6.4, DELEC1, SYCP1, RP11-9J18.1, AC107081.1, JKAMP, CTB-159G17.4, DPP10, HYAL4, N4BP3, ENAM, MKRN9P, CATSPER2P1, POFUT4,
ELMOD3, ZNF780B, YTHDF2, STX10, SHTN1, NAB1, LIN28B, PROCA1, BTN2A3P, ZNF440, NELFB, TIGD6, AC145212.2, ANKAR, STK32A, ADAMTSL2, IMP3, PLA2G4B, PMS2, TRIM33, GORAB, SPICE1, PCM1, THAP1, FGF9,
PRDX4, RP11-566K19.12, LDHBP1, ARL3, INTS11, PJVK, CYP2W1, LRCH1, HMGB1P41, RPE65, CKB, TMEM39B, CYB5D2, LMBRD1, MSL1, TOGARAM1, VPS33A, SGSM2, AGMO, CCDC186, IGF2BP1, DENND6B, CASKIN1, EXOSC9, RANBP3,
NFE2L2, RHBDF2, ANGEL2, ZNF91, DNAI4, PSTPIP1, CNKSR1, PGBD5, ADAMTSL5, BST1, ZNF425, RP11-203I2.2, RP3-342P20.2, RP11-360D2.2, MARCHF9, C2CD2L, RPL28, PBDC1, MRS2, IGSF9, GABPA, ACADS, MICALL2, NPC1, SRSF10,
PYGM, LY6G5C, SHANK1, WNK4, ZNF599, ZNF441, XBP1, DRC10, POGZ, ARHGAP24, ABCC4, RPP40, ESPN, PI4KAP2, RP11-468E2.4, ERLIN2, RP1L1, RPL7AP30, IGF2, PDILT, SUPV3L1, ELP6, ANKRD13A, SORBS3, EML3,
CFAP74, MCPH1, MTIF2, ZNF207, AC007325.4, GOLGB1, AC017081.1, AC017081.3, SMG1P2, CELA2A, NFYA, IAPP, GET4, ZFYVE21, HHLA2, CTD-2206N4.4, RP11-296A18.5, CTD-2547L16.3, MUC20, P2RY11, ZNF286A, ZCCHC9, LUC7L, ARHGEF19, RP11-278C7.1,
ZNF850, ANKRD20A7P, DACT1, AC016727.3, IRGM, STAG3L3, AL049794.1, SAFB, BACC1, FRS2, CSNK2B, COMMD2, GLMN, WASHC3, TXNRD2, RBM47, GALE, CACFD1, CHID1, VTI1A, C2orf81, ATP2A1, HNRNPUL2-BSCL2, RP11-52B19.10, DEGS2
